# PMC3164721__F1

Organism: Homo sapiens
Source: Harmonizome dataset PFOCR Pathway Figure Associations 2023
Set type: pathway

Phospholipase C Isozymes Are Deregulated in Colorectal Cancer - Insights Gained from Gene Set Enrichment Analysis of the Transcriptome (Pathway Figure Optical Character Recognition, )

Genes (12):
AKT1, APC, BAX, BRAF, FOXN1, GRB2, KRAS, MLH1, PIK3CA, PTEN, RHO, TP53

Study: PMC3164721
Link: https://pfocr.wikipathways.org/figures/PMC3164721__F1.html
